aralkylamine N-acetyltransferase activity
Xenopus laevis, Gene Ontology annotations

Catalysis of the reaction: a 2-arylethylamine + acetyl-CoA = an N-acetyl-2-arylethylamine + CoA + H+.

Identifier: GO:0004059
Parent terms: is a N-acetyltransferase activity
Aspect: molecular function
Evidence codes: IEA electronic annotation

Genes annotated directly (2):
- aanat.S (aralkylamine N-acetyltransferase S homeolog): enables, IEA
- aanat.L (aralkylamine N-acetyltransferase L homeolog): enables, IEA
